Organism: Homo sapiens
Source: Harmonizome dataset CCLE Cell Line Gene Mutation Profiles
Set type: cell line
Association: gene-cell line associations by mutation of gene in cell line
Measurement: gene mutation by hybrid capture sequencing

Genes (216):
ERN1 F8 EPS15 NLK CHEK2 TACC3 SMAD2 SORL1 CTNNB1 PRKAA2 CCNG1 CXCL12 SACS AKT1 ACVRL1 AAK1 MAST3 EIF4A2 EDNRA ROCK1 NUP98 WRN SLC22A3 NSD2 STK31
BICRA INSR PRKDC NF1 SNAPC5 PPM1E PLK1 COL18A1 FBXW7 TOP2B DSTYK NR1H2 OBSCN CTBP1 BAX TNFRSF1B EP300 BIRC3 JAK1 DYRK4 SS18L1 MPPED2 KDR STAR LRP1B
MAPKAPK3 FGFR3 TRPM7 HNF1A GOPC MYT1 SOS1 ADGRG4 ADHFE1 NR3C1 P4HB MAP3K1 CYLD SLC6A8 GRK2 IL2RA PI4KA XPC SEPTIN6 KAT6B MYLK DHFR BCKDK GUCY2C KLK7
EXT1 MAML3 CHD5 PAX3 BCL3 POMK MAPK13 LMTK2 EPHA4 RAPGEF2 MAPK14 CSK ROS1 GLG1 TET1 PIK3R2 NOTCH3 MLLT3 ETV1 CFI SPEN BRSK2 BUB1B MMP9 NRK
VEGFC FN1 MAP2K3 TNK1 NPRL2 KMT2A MAP3K12 LIMK2 PDK4 ATM OMD TFPT SMURF1 SPEG BMF KALRN HDAC8 ADAM28 TNF SIRT1 ASPH CTTN UNC13C DCLK3 INPP4B
ZNF331 STK25 ILK TEC RUNX2 HSP90B1 NEK9 CHRNB4 GRK5 LRP1 CTNNA2 PI4K2B AURKC NPM1 TNRC6B PXK PIK3C2A BMPR2 TAB1 COL1A1 TNFSF11 ITGB4 LATS2 TEX14 ERN2
STK40 BRD3 TRRAP MECOM PKN3 HERC2 PTPRD TP63 GRIA3 CIC ITPR1 ADAMTSL3 MSH3 VDAC1 CDC42BPB TTN PRKG1 RANBP17 RPS6KL1 NCAM1 WNK1 MYH9 ITPR2 BRAF ACACB
KMT2C MLH1 CLP1 NF2 ERBB4 CSMD3 CLTCL1 MAML2 CREB3L2 SEPTIN9 YES1 EPHB2 KCNH2 CCNT1 MATK HEPH CASTOR3P IKZF3 MMP8 NOTCH1 PRKD1 AKAP12 FLI1 FLT1 RECQL4
DVL1 BCL11B RELA NEK11 STK4 MGA TRPS1 PIK3CD CEP43 CSNK1E NUP133 ERCC3 EGF GSDME NEK7 ARHGEF10

Gene set: HPBALL
Human T cell leukemia cell line; established from the peripheral blood of a 14-year-old Japanese boy with ALL and thymoma at diagnosis in 1973. (BRENDA Tissue and Enzyme Source Ontology, BTO_0001952)
